ZNF436 (zinc finger protein 436)
Homo sapiens, ChEA3 tissue library, all tissues

Content: genes co-expressed with the factor in samples of this tissue

Co-expressed genes (300):
STX19, CHST3, CCDC186, CDC50B, RP11-454P7.1, ZBTB5, YRDCP1, ATP6V1A, ADPRM, TENT2, ATXN7L3B, ERP27, KANSL2, PJA2, MTND4P25, CFTR, KIF5B, LRRTM2, BMP3, RP11-344E13.1, QKI, MVB12B, AOC2, LCOR, MTND4P9,
CDH2, SFT2D3, RP11-576C12.1, SLC4A4, WDR47, VSTM2A, PCDHGB7, NRCAM, PFN1P2, CRMP1, EIF4A2P4, MAP2, IMPACT, PIGH, FEZ1, GNG2, BLCAP, PTN, FAM194C, RSAD1, KLHDC8A, PXDNL, PDC, TRIB2, AC004985.12,
SLC1A3, GSTA4, TSPAN3, NREP, RSBN1, TMEM35A, SERINC1, TNC, RUFY3, EFNB2, TUBB2B, KIF1B, KLF7, PLEKHG1, ANXA4, ASB8, SEPTIN7, FNBP1L, PCDHB10, RP11-114M5.1, CORO2B, DCLK2, RHOJ, ZNF704, CLASP2,
CNN3, ZNF484, SLC17A4, REEP1, NCAN, DCTN4, ATP6V0E1P1, NUDT21, PPP1R9A, DCHS1, SCARB2, DMXL1, USP11, ARIH1, PAK5, SEPTIN11, RFX3, PKIA, MACROH2A2, PCYOX1, SEPTIN2, RP11-361M10.3, BLZF1, FXYD6, ARMCX3,
APC, PRKAB2, PCDH19, PTPRD, KLHDC9, DLG2, ARHGAP12, PRKAR1A, SIX2, SEMA6D, NOS1AP, ARHGAP21, PTGER4P2, RABGAP1, ZYG11B, CACNG5, MLLT11, GRIA1, RP3-415N12.1, ROBO1, NRXN3, DCLK1, AKAP7, PGM3, POU3F3,
RAB6A, RTL6, ZNF529, CNR1, NETO2, ZKSCAN4, CUL5, RP1-39G22.4, SECISBP2L, YWHAQ, GPM6B, SPP1, SGCB, TUBB2A, SUN1, RUFY2, DRAXIN, PLEKHA1, NES, PTPRZ1, ZSCAN26, EFR3B, ADGRG7, FAM171B, ZNF300,
NEXMIF, STIM2, ADAMTS3, FAM13C, KLHL13, ZEB1, SLC49A4, DENND2A, ALG8, DMD, RP11-535M15.2, WNT2, ITGA7, CIAO2AP2, BRAFP1, TUBA1A, PCDHB7, IGF1, RNF180, RBFOX2, MARCHF5, SLC35F1, NGRN, C5orf24, EIF4G2,
KIDINS220, PSKH1, CTNNA2, CNOT6, LCORL, TRIP12, NOVA1, ITFG1, KLC1, RSPRY1, SH3GLB1, RAB3GAP2, ADAMTS5, PCDH10, SP9, PGAP1, MLC1, KDM3A, SCD5, AC110299.5, PREPL, PCDHGC3, GLCE, C1orf226, AC133644.3,
SCRN1, ZEB2, ZC3H12C, KLHL9, NCKAP1, LRFN5, MKLN1, HS2ST1, RPGRIP1L, GAD1, HSDL2, OCM, PFN2, MAGED2, ATP2B4, PXYLP1, STOX2, MAGED4B, LMBRD2, LIFR, MAL2, MAGI1, NYNRIN, DST, SYT11,
GFM2, KBTBD6, IGSF11, PHYHIPL, LANCL1, KLHL22, GLIS3, CTTNBP2NL, CRIP2, CLCN3, WDR19, LHFPL6, CTNND2, FRMD4A, ASAP3, UBE2E3, RTN3, PPFIA2, SLC25A12, UBE3A, PALM2AKAP2, KCTD9P4, FOXS1, FAM168A, ITGB8,
ZFP3, FHOD3, MPDZ, ZNF84, CTNNB1, SPIN1, ATAT1, OPN1SW, ANK2, RNF146, CHL1, RALGAPB, NDFIP1, SPAG9, KCTD16, POLR2M, CSRNP3, DYNC1LI2, CDK14, RGL1, PKHD1, KANSL1L, RALGAPA1P1, RP11-462B18.3, WSCD1,
ADGRB3, COL3A1, CREB5, POMT1, GARNL3, PIK3R3, HSDL1, FYTTD1, PRXL2A, RANBP6, DENND5B, RAB22A, CRISPLD1, ADAM9, PJA1, TMEM198, LAMA4, SPTBN1, ZNF408, DIP2B, SLC32A1, OCIAD1, GUCY1A2, APBB2, MYEF2
